Organism: Homo sapiens
Source: miEAA, miRTarBase mature

microRNAs (2):
hsa-miR-375-3p, hsa-miR-124-3p

microRNA set: SAMD11
